Organism: Homo sapiens
Source: ChEA3 tissue library, heart
Content: genes co-expressed with the factor in samples of this tissue

Co-expressed genes (300):
STAM2, IBTK, LMBRD2, SECISBP2L, PIK3CA, BLZF1, ATP11B, DNAJC13, STXBP3, HCFC2, SCAF11, NBN, AKAP11, EEA1, EXOC1, MAP3K2, CAPN7, DNAJC3, MIA3, COG3, SLC35F5, FHIP2A, CAMSAP2, ZNF654, PIGN,
NEK1, TBC1D12, TBK1, SPAG9, FBXL3, MED23, IPO8, GPATCH11, NPHP3, EDEM3, SKIC3, STX7, RAB3GAP1, KIF5B, CDC27, PJA2, ZMYM5, ZNF224, MSANTD4, EXOC8, MINDY3, EXOC5, FKTN, ZFP28, FAM8A1,
GNPDA2, APC, DCTN4, ZFR, RAB30, FCHO2, VCPIP1, WDR47, ZDHHC17, MAP4K3, SEPSECS, CCDC50, PEX13, TENT2, UBE4A, SYNJ1, IFNAR1, ERGIC2, DPP8, LYSMD3, ITGAV, KLHL20, FAABTP, SEC22C, RSPH3,
AGGF1, STT3B, RELCH, FOXN2, TTC14, TRAPPC8, KLHDC10, TMEM184C, ARB2A, CNEP1R1, APPBP2, AGPS, RABL3, TMOD2, LIG4, SNX13, ITCH, ATF2, VPS54, RPS6KC1, RUFY2, MTDH, ODR4, LNPK, MKLN1,
STAG1, OSBPL8, OXR1, SETD7, CLIC4, UGGT1, ZC3H12C, GOPC, KCTD18, DDHD2, FNIP1, RNF19A, RNASEL, YIPF6, BLTP3B, TMEM131, MAN1A2, ARFGEF2, ARHGAP21, BRD10, CMTR2, RAB22A, ZNF510, CRK, ATF6,
PARD3B, ZNF585B, KTN1, SCFD1, TMEM47, PICALM, LTN1, ARHGAP12, PUS10, RBAK, ZNF12, XIAP, WASHC4, KRIT1, ARFGEF1, ABRAXAS2, ZFP91, PIGK, KATNAL1, USO1, PURA, MTMR6, STYX, AP4E1, SOCS4,
NAPEPLD, GPR180, BAG5, PALS1, FBXO28, RAB33B, DCAF17, EFCAB7, SOS1, NR3C1, IFIT5, TMEM106B, HECTD1, KIF3A, NUFIP2, ZMYND11, CGGBP1, TRNT1, DDX59, YTHDC2, AKAP10, FNDC3B, BTBD10, ZMYM6, ZNF449,
MORC3, CUL2, ZFYVE16, RBBP5, CCDC186, DDX60L, PIBF1, RNF111, BBS10, UFL1, PIK3R4, MTMR9, ZCCHC4, TMEM263, POLK, SOS2, RNF170, ZBTB41, SAMD8, AP5M1, LATS1, SLC30A6, GIT2, DPY19L1, MFN1,
MTRF1, FPGT, HACD4, PCGF5, MAP3K7, ZBTB6, SNTB2, ARID4B, ATRX, NMD3, ZNF37A, IPO7, WDR5B, RBL2, TBCCD1, UBR1, EIF2S1, CPNE3, JMY, DOP1A, USP38, SERINC1, SLC25A46, ARNT, CHM,
KLHL9, USP12, WDR44, KIF16B, AGFG1, REEP3, SMIM13, CLTC, TOMM70, ZNF17, NCAM2, BMPR2, RABEP1, CLK4, DCUN1D4, SPTLC2, USP8, TLK1, SPG11, RBM45, DCAF10, ZNF234, SH3GLB1, TRAPPC6B, SEC23A,
PDZD8, MTFR1, SEC24B, RP11-632K20.7, RNF13, TBC1D19, ANKIB1, STK3, SLK, ANO6, BBX, YME1L1, TAOK3, ZFC3H1, USP25, HBS1L, USP45, TAPT1, USP16, STRN3, GK5, COG6, ARID4A, DLG1, ARMC8,
RASSF9, CHIC1, SPIRE1, PIGF, NADK2, TRPM7, RASA2, GCFC2, AZI2, CDK13, ABCD3, INVS, SLC33A1, NCBP1, SETX, NOL8, MLH3, GOLGA1, NIPAL2, ZNF542P, NR1D2, EFCAB14, BIVM, SCARB2, IRAK4

Transcription factor: ZHX1 (zinc fingers and homeoboxes 1)
